Organism: Homo sapiens
Source: Harmonizome dataset CCLE Cell Line Gene CNV Profiles
Set type: cell line
Association: gene-cell line associations by copy number variation of gene across cell lines
Measurement: copy number variation by microarray

High copy number (769):
RHOA, GPX1, USP4, TJP2, MIR4273, LINC00960, FRG2C, FAM86DP, ZNF890P, MIR1324, SUDS3, EBLN2, LINC00870, SHQ1, GXYLT2, PPP4R2, RYBP, GPR27, PROK2, MIR1284, EIF4E3, ROBO1, SUCLG2, GBE1, PDZRN3,
LINC00696, DUSP7, CNTN3, FOXP1, ABCC4, IQCF3, IQCF6, IQCF4P, GRM2, TEX264, IQCF1, IQCF5, IQCF2, ACTR8, SELENOK, CHDH, DCAF1, RBM15B, MANF, MIR4787, MIR4272, HEMK1, C3orf18, MAPKAPK3, CISH,
CYB561D2, TMEM115, ZMYND10, NPRL2, ITIH1, SPCS1, SNORD19, SNORD19B, NEK4, GNL3, GLT8D1, SNORD69, HYAL3, IFRD2, NAA80, WNT5A, HYAL1, RBM5-AS1, TUSC2, HYAL2, RBM6, PNPT1, PRKCD, MST1R, MON1A,
PCBP4, RRP9, GPR62, ABHD14B, RPL29, ABHD14A, PARP3, ACY1, ABHD14A-ACY1, MAGI1, LRIG1, MAGI1-AS1, CACNA1D, KBTBD8, MIR3136, TMF1, UBA3, TAFA4, BAP1, SPATA12, POC1A, PDE12, MIR135A1, GLYCTK, TASOR,
CCDC66, ARL6IP5, LMOD3, ZNF717, FRMD4B, MIRLET7G, ALAS1, TLR9, TWF2, WDR82, IL17RB, RFT1, RAD54L2, CACNA2D3-AS1, LRTM1, NICN1, MST1, APEH, AMT, TCTA, DAG1, EOGT, CACNA2D2, CDHR4, GMPPB,
AMIGO3, RNF123, MIR5193, INKA1, STIMATE, MUSTN1, STIMATE-MUSTN1, IP6K1, ITIH3, ITIH4, GNAI2, LSMEM2, SEMA3B, ASB14, RASSF1, TAOK3, UBA7, CAMKV, TRAIP, DNAH1, PHF7, NISCH, SEMA3G, TNNC1, HESX1,
IL17RD, ARHGEF3-AS1, DENND6A, ARF4, PBRM1, RBM5, TKT, PPM1M, TAFA1, ESRG, APPL1, CHEK2P2, CLPS, BSN, BSN-DT, ERC2-IT1, CIMAP1B, MIR138-1, ROBO2, ABHD5, SLC25A26, DCP1A, ZNF654, C3orf38, STAB1,
SLC38A3, GNAT1, SEMA3F, TBC1D3C, UQCC5, NT5DC2, DNAH12, EXD3, CLPSL1, NAB1, PTH1R, SNRK, MYL3, NRADDP, CCDC12, HTR1F, CGGBP1, DOCK3, ARHGEF3, SCAP, KCTD6, ACOX2, SLMAP, AGAP6, FLNB,
USP19, QARS, IMPDH2, MIR191, DALRD3, WDR6, NDUFAF3, MIR425, P4HTM, SNRK-AS1, QRICH1, ANO10, ELP6, PDHB, NBEAL2, ABHD6, DNASE1L3, RPP14, MITF, SETD2, FAM107A, PTPN23, FAM3D, CCDC71, CIMIP7,
LAMB2P1, LAMB2, KLHDC8B, C3orf62, MIR4271, PXK, POMGNT2, CACNA2D3, GASK1A, EFNA5, KIF9, ARIH2OS, ARIH2, CSPG5, MIR1226, SEC22C, SS18L2, VIPR1, MIR5688, MIR3938, KLHL18, IHO1, HIGD1A, ACKR2, NKTR,
ZNF662, CYP8B1, KRABD1, ZBTB47, CCDC13, CCDC13-AS1, KLHL40, HHATL, DHX30, ZNF502, KIF15, ZNF501, KIAA1143, LYZL4, CADM2-AS2, POU1F1, CHMP2B, MIR4795, MIR564, TMEM42, ZDHHC3, TGM4, MIR711, COL7A1, XCR1,
UCN2, CCR1, CXCR6, LARS2-AS1, SLC25A20, LIMD1-AS1, LIMD1, LARS2, ARHGAP36, KIF9-AS1, NCKIPSD, CFAP20DC, PRKAR2A, TMEM89, SLC26A6, APRG1, UQCRC1, FBXW12, CCK, PRSS42P, SLC6A20, CCR9, CLEC3B, EXOSC7, CDCP1,
MIR4793, CELSR3, RTP3, CCR3, CCR2, CCR5, TMEM158, CAMP, MIR4443, SMARCC1, SACM1L, FYCO1, CCRL2, LTF, TREX1, APBA1, CDC25A, IP6K2, PLXNB1, ATRIP, TMA7, CCDC51, ZNF660, ZNF35, ZNF197,
STK26, RAP2C, ENOX2, VGLL3, SPINK8, NME6, GOLGA4, MAP4, LZTFL1, ZNF589, CRIPTO, LRRC2, TMIE, ALS2CL, PRSS50, LINC00691, LOC100132146, PFKFB4, PABIR2, OSBPL10-AS1, RAB5A, SGO1, EFHB, PP2D1, SGO1-AS1,
ERC2, UBE2E2, IGSF1, OR13H1, EIF1B, VILL, MIR26A1, MOBP, FRMD7, MBNL3, HS6ST2-AS1, SLC25A14, RAB33A, ZNF280C, DCLK3, EPM2AIP1, NR1D2, TRAK1, ZNF445, TCAIM, NKIRAS1, RPL15, TRANK1, SHISA5, UBE2E1,
MIR106A, MIR18B, MIR92A2, MIR20B, MIR363, MIR19B2, HPRT1, CCDC160, PHF6, MIR424, MIR450A2, MIR450A1, MIR503HG, MIR503, MIR542, MIR450B, RTL8C, RTL8B, ZKSCAN7, MIR128-2, THRB-AS1, RARB, STT3B, MIR4792, KAT2B,
RPL14, ENTPD3, ENTPD3-AS1, ZNF621, ZNF620, ZNF619, SLC22A13, SLC22A14, MYD88, OXSR1, ACAA1, MLH1, DLEC1, PLCD1, LRRFIP2, SLC25A38, SNORA62, RPSA, SNORA6, OXSM, NGLY1, TTC21A, GORASP1, XIRP1, TOP2B,
MIR4442, CX3CR1, CCR8, WDR48, LINC00692, TFDP3, USP26, GPC4, RBMX2, GPR119, AIFM1, VENTXP7, CSRNP1, MOSPD1, PABIR3, SMIM10, THRB, STAC, PDCD6IP, ETDB, LINC00629, PLAC1, RTL8A, ZNF75D, SMIM10L2B,
FBXL2, CLASP2, GADL1, KRT34, ZNF860, MMGT1, FHL1, SLC9A6, UBP1, FIRRE, EIF1B-AS1, NEK10, OSBPL10, CNOT10, SNTN, TMPPE, C3orf49, THOC7, CCR4, SUSD5, CRTAP, GLB1, TRIM71, ACVR2B-AS1, ACVR2B,
SCN10A, ITGA9, GPC3, CT55, SMIM10L2A, INTS6L, LINC00693, SYNPR, PRICKLE2-AS3, ADGRG4, MAP7D3, MYRIP, MIR4791, SLC4A7, EOMES, ATXN7, ADAMTS9, SYNPR-AS1, LRRC3B, FGF13, MIR504, FGF13-AS1, XYLB, EXOG, GOLGA6L6,
PSMD6-AS2, GPD1L, TGFBR2, SCN5A, PRICKLE2-AS2, LINC00994, PRICKLE2-AS1, AZI2, CMC1, ZNF449, C5orf24, CAMLG, DDX46, CATSPER3, KCNH8, TXNDC15, MIR4461, PCBD2, REREP3, VGLL1, PITX1, SMAD5-AS1, LOC340074, SLC25A48, IL9,
MACROH2A1, CDR1, SCN11A, ARPP21, HS6ST2, SRD5A1P1, F9, MIR320D2, LDOC1, PSMD6, SPANXD, SATB1, CMTM6, SEC24A, CMTM8, CMTM7, ZIC3, OR4N4, SOX3, LINC00632, ZNF385D, ACSL6, IL3, CSF2, P4HA2,
DYNC1LI1, ADAMTS9-AS2, MIR1289-2, PRICKLE2, FSTL4, LOC389332, OR4N3P, OR4M2, BRS3, HTATSF1, GOLGA8CP, MINAR2, MIR934, CD40LG, ARHGEF6, LINC00892, GPR101, NEUROG1, CXCL14, VTRNA2-1, TGFBI, LINC02900, DCANP1, TIFAB, SPANXC,
MAGEC3, MAGEC2, ZCWPW2, FEZF2, MIR3936HG, MIR505, CXorf66, MIR3936, PDLIM4, SLC22A4, LECT2, FNIP1, RAPGEF6, MIR3714, HSPA4, UBE2B, CDKL3, MIR3661, PTPRG-AS1, HERC2P3, SMAD5, ADAMTS19, CT45A6, MIR4633, MIR4460,
ISOC1, IL4, IL13, CCNI2, SEPTIN8, KIF3A, SKP1, VDAC1, C5orf15, HSD17B4, PPP2CA, SPANXB1, SLC22A5, IL5, DTWD2, CEP15, FBXL21P, MIR874, AFF4, HINT1, LYRM7, LEAP2, GDF9, SOWAHA, UQCRQ,
SHROOM1, DAZL, CDC42SE2, ZCCHC10, PLCL2, FAM170A, TRPC7, JADE2, SPOCK1, SLC27A6, TCF7, RAD50, TNFAIP8, CHSY3, MYOT, NPY6RP, MAGEC1, HNRNPA0, LOC339862, KLHL3, SPANXN4, CT45A2, IRF1, CARINH, ATP11C,
XTBD1, TBC1D5, SNCAIP-AS3, LINC00698, RBMS3, PRRC1, SAR1B, SAGE1, PRR16, PHAX, SPMIP10, CTXN3, SNORD61, RBMX, NBPF6, WNT8A, DMXL1, GFRA3, FAM53C, FTMT, FAM13B, CDC25C, DPH3, OXNAD1, PKD2L2,
LOC100505841, ZNF474, PPIC, SRFBP1, PRDM6, SNCAIP, SNX24, ANKRD20A12P, PPIAL4G, RUMY4, MCF2, REEP2, SPANXN2, SLITRK4, UBE2NL, MIR4790, RFTN1, MEGF10, LMNB1, C5orf63, MARCHF3, GRAMD2B, ALDH7A1, LOX, CDC23,
KIF20A, BRD8, CADM2, LINC00992, SETMAR, CEP120, SNX2, SPANXN3, MIR891A, MIR892B, MIR888, MIR891B, MIR890, MIR892A, SPANXN1, SLITRK2, ARL8B, EDEM1, CT45A1, EGR1, CSNK1G3, FBN2, CT45A5, NME5, BHLHE40-AS1,
BHLHE40, EGOT, SLC12A2, ETF1, CXADRP2, CT45A3, SNORD63, HSPA9, SNORA74A, SNHG4, MUC4, LOC646214, SLC12A2-DT, SUMF1, LRRTM2, ZNF608, COLQ, METTL6, MIR4270, EAF1, CTDSPL, ITPR1, CTNNA1, ECSCR, STING1,
PAIP2, UBE2D2, HACL1, MATR3, FMR1, FMR1-AS1, FMR1NB, SIL1, HRH1, LRRN1, LINC00606, SH3BP5-AS1, COL6A4P1, CAPN7, NR2C2, RBSN, FGD5-AS1, MRPS25, SH3BP5

Low copy number (1514):
PDE2A CPE CTNNB1 ACER3 PTPRQ ULK4 LINC00639 TOPAZ1 SYTL2 UBR4 DPF3 TRIM22 CCDC83 PEX14 KLHL7-DT PLAAT3 MSTO2P DAP3 LAMA1 LHX4-AS1 OR2T34 SLC31A2 FKBP15 PRPF4 RNF183
CDC26 OR8U8 IQCJ PRB2 FAM225A ZFP37 SLC31A1 USP15 PKNOX2 ALK LINC00869 NPSR1 ADAM20 ADAM20P1 SNRPD1 FAM225B MAP3K9 ESCO1 MED6 ST6GALNAC3 LRR1 RPS29 RPL36AL MGAT2 DNAAF2
LINC01599 VCPKMT NEMF ARF6 KLHDC2 TOMM20 SNORA14B POLE2 KLHDC1 SUSD6 LOC100289511 SRSF5 SLC10A1 ERH SLC39A9 CCDC177 ADAM21 PLEKHD1 EXD2 LOC145474 MIR320C1 MIR1-2 MIR133A1 LINC01588 LHX4
FGF14 ADCY8 ADAM21P1 COX16 SYNJ2BP PDE1C ACOT6 PNMA1 ZNF410 ENTPD5 PTGR2 SNORD56B L2HGDH TMX1 LINC00640 DNAL1 ACOT4 FCF1 PROX2 AREL1 RPS6KL1 YLPM1 DLST MIR4709 NPC2
ISCA2 MIB1 FOS PGF LINC01220 FERMT2 NEK9 TMED10 JDP2 ZC2HC1C EIF2B2 MLH3 ACYP1 IQCJ-SCHIP1 GREB1L BBOF1 ALDH6A1 TTC9 ZCCHC17 SNRNP40 NKAIN1 SOS2 PCNX1 ACOT2 GPATCH2L
SYNJ2BP-COX16 MIR4505 DMAC2L CDKL1 ABHD12B PTGDR PTGER2 ABHD3 FRMD6-AS1 GNPNAT1 TXNDC16 SEL1L VRTN SYNDIG1L ABCD4 VSX2 DCAF5 BMP4 MIR5580 PSEN1 IDO2 NUMB FBXO31 ZFP36L1 RIOX1
SDC3 SNORD103C TGFB3 IRF2BPL CIPC MAP4K5 PYGL TRIM9 RTRAF COQ6 FAM161B NID2 ERO1A KIAA0586 DACT1 TIMM9 TOMM20L PSMA3 ROCK1 L3HYPDH GPR135 DHRS7 MECR ERG28 CNIH1
CGRRF1 GMFB CDKN3 SLIRP SLIRP-OT1 ALKBH1 SPTLC2 SNW1 OSTC DCAF4 GAR1 PUM1 FLVCR2 DIO2 EAPP SNORD103B SNORD103A RRH MIR548Y IFT43 NOXRED1 RBM25 MIR1260A NGB SLC8A3
GALNT16 RPL10L ATL1 PITX2 ENPEP TMEM200B LRRC74A GNG2 VASH1 TAFA2 SIX1 ARID4A ACTR10 SIX6 CCDC175 JKAMP SPTSSA C14orf39 DDHD1 CFI CCDC198 NAA30 AP5M1 SEC23A GEMIN2
LINC00520 TBPL2 SNORD127 WDHD1 SOCS4 MAPK1IP1L DLGAP5 FBXO34 LGALS3 ETNPPL ZFYVE1 RPL34 PNN MATN1-AS1 PCNX4 LRIT3 LINC01216 ZDHHC22 GATA6 LEF1-AS1 GSTZ1 VIPAS39 POMT2 TMED8 AHSA1
SAMD15 PPP3CA-DT CISD2 SAV1 SRSF4 PSMC6 STYX SNORD99 SNORA61 SNHG12 SNORA16A SNORA44 RAB42 RNU11 TRNAU1AP TAF12 OPRD1 ESRRB ANGEL1 LOC374443 SGMS2 CYP2U1 FSCB SIX4 TRMT5
PSMA3-AS1 CDC50B PTPRU TMEM253 PPM1A ISM2 GNRHR UBA6-DT UBA6 MIR4707 RBM23 C14orf93 HAUS4 PRMT5 AJUBA LINC00641 KTN1 KTN1-AS1 TRAPPC6B ATP5IF1 DNAJC8 XKR8 EXOC5 RPL13AP3 RPA2
PPP1R8 SCARNA1 THEMIS2 STX12 MIR4308 EYA3 SEC24B-AS1 MIA2 OR5AU1 LOC100288846 MATN1 MED18 SESN2 TMEM260 CENPE STON2 SNORA79 SLC7A7 YTHDF2 GMEB1 PTPN21 TMPRSS11A FAM241A TIFA AP1AR
BATF SMOC1 SLC39A8 MIR1243 BDH2 SIPA1L1 OTX2 NIN EPB41 PSMB5 CDH24 CEBPE PSMB11 MMP14 YTHDC1 MRPL52 RPGRIP1 RAB2B TOX4 METTL3 SNORD8 SUPT16H SNORD9 OR10G3 SALL2
OXA1L PKD1L2 HADH SPATA7 TRMT61A CKB KLRB1 GPR137C BAG5 BCL2L2 PPP1R3E HOMEZ PABPN1 BCL2L2-PABPN1 MIR208A MYH7 MIR208B SLC22A17 IL25 CMTM5 EFS MYH6 COA8 ARSJ NGDN
EIF5 SNORA28 SLC7A8 SLC38A6 ZFYVE21 RD3L XRCC3 KLC1 ZNF277 HERC5 HERC6 PYURF PIGY PLA2G12A CASP6 UGT2A3 ZNF219 RNASE7 RNASE8 ARHGEF40 SLC39A2 NAP1L5 FAM13A-AS1 TPPP2 NDRG2
FLRT2 STAP1 PRB1 REM2 FRMD6-AS2 EPHA5-AS1 LINC01148 SPP1 PAPLN ATG14 SAMD4A FKBP3 GCH1 IFI6 FGR ZC3H14 ARHGAP5-AS1 ATP5MJ NBL1 DORIP1 ANKRD9 MIR4309 SGPP1 WDR89 C14orf180
TMEM179 MYOM3 DAD1 MIR378F PNRC2 UGT8 MIR577 KLHL28 TMPRSS11GP GTF2A1 NPNT FTLP10 TMPRSS11B TMPRSS11BNL LINC01061 EMC1 MRTO4 LOC100506730 OR4K14 ARMH4 NEUROG2 AIMP1 IFNLR1 PHACTR4 OR4K15
SLC9B2 LINC00605 MIR302D MIR302A MIR302B MIR302C MIR367 TNFAIP2 LARP7 GALE LYPLA2 HMGCL CNR2 FUCA1 SLC9B1 FAM43B PLA2G2D CAMK2N1 MUL1 RNF186 LINC01141 PLA2G2E OTUD3 PLA2G2C PLA2G2F
UBXN10 ACIN1 VWA5B1 SMARCA5 GUSBP5 LTBP2 NIPAL3 GRHL3 SRRM1 MIR1973 MNAT1 TACR3 PAPSS1 HNRNPC TTC8 PPP1R13B-DT SNHG8 NDST3 SNORA24 TDRD9 PPP1R13B LINC03033 SMIM43 ANXA5 PP12613
VTI1B ARG2 RDH11 PIGH RNASE1 RNASE6 EDDM3B METTL17 HISLA FAM76A PIP4P1 APEX1 KLHL33 OSGEP OR4K17 OR11H4 OR4N5 SNORD126 TTC5 RPPH1 CCNB1IP1 RNASE10 PNP RNASE2 OR11H6
PKD2 TRAM1L1 CFL2 MOK SMPDL3B OR11G2 PTAFR ZNF839 CINP RNASE12 TEP1 OR4K13 EDDM3A SEC24B HSP90AB3P TMPRSS11D TDP1 PPP2R5C MIR4710 CD164L2 VESTAR INF2 FBXO33 ADSS1 ZBTB42
AKT1 SIVA1 PRPF39 IL22RA1 GPR3 DHRS4L1 MICOS10 MICOS10-NBL1 MIR4420 CTSG GZMH GZMB CMA1 SRSF10 HNRNPR ZNF436-AS1 ZNF436 GC SYTL1 CBLN3 LOC644961 TMEM222 RPL21P28 MARK3 AKR7A2
SLC66A1 EIF2S1 PLEK2 AKR7A3 CTAGE1 TSHR NFATC4 MANBA LINC00648 GIMD1 MMAA C4orf51 NOAZFP IL15 LOC284632 EXOC3L4 TECRL RPL11 ELOA ID3 ELOA-AS1 ZGRF1 PITHD1 ASAP3 LINC00239
HP1BP3 SH2D5 CDA KIF17 PLA2G2A PINK1 RIPK3 HTR6 RCAN3AS RCAN3 STPG1 AMBN DDI2 SLC25A34 FBLIM1 KIF26A ASPG MIR203A MIR203B IBSP PLEKHM2 C4orf33 PPM1K GYPA DMP1
MIS18BP1 NUDT9 AP1G2 ZFHX2 THTPA JPH4 EXOSC10 SRM CALM1 UGT2B4 GPRIN3 DHRS2 OR6S1 PELI2 IGBP1P1 TIGD2 LOC645513 ANGPTL7 MTOR-AS1 MTOR HHIP HHIP-AS1 AGMAT TEX21P MIR1247
DIO3 DIO3OS CCNA2 EXOSC9 FDCSP ODAM HSD17B11 HERC3 CENPC PCDH18 METTL14 CEP170P1 GPR65 FANCM EGLN3 JADE1 RNASE9 WDR20 DNAJC16 HSP90AA1 ARLN MYOZ2 TMEM121 FABP2 LRP10
RNASE11 NKX6-1 TECPR2 USP38 PPP2R5E FCN3 MAP3K6 PSMC1 CRIP1 CRIP2 TEDC1 AHDC1 CEP170B NRL CPNE6 PLD4 AHNAK2 MTA1 TEX22 GPR132 WASF2 CDCA4 MUC7 ANKRD50 TEX46
HSPA4L PLK4 SLC25A31 INTU RNASE3 INTS12 WDFY3-AS2 SNHG3 RCC1 HTR1D KHNYN SDR39U1 MBIP WDTC1 ATP6V1D CTRC CASP9 EFHD2 AKR7L FAT4 MIR2054 NYNRIN PTCSC3 LEF1 NFKB1
SLC9A1 DCK CXCL1 LOC728040 PPP2R3C ALB PF4 CXCL5 CXCL6 PPBP CXCL8 AFP ELMOD2 UCP1 CLGN RUNX3 E2F2 PSMA6 TOGARAM1 CXCL3 PPBPP2 DDOST UGT2B7 C14orf119 MIR4695
ALDH4A1 TAS1R2 INSM2 ADCY4 LTB4R CIDEB LTB4R2 UTP3 JCHAIN ENAM ATP13A2 TMEM82 SDHB LOC441025 ABCE1 PADI6 CHD8 MEPE HIF1A-AS2 BTBD6 PADI4 PACS2 EMCN OR10G2 DSPP
SPARCL1 GYPE TARDBP MASP2 SULT1B1 ABHD18 MFSD8 SNX6 PRSS12 CHURC1 GPX2 RAB15 MIR4706 GPR68 FNTB LOC100506321 CHURC1-FNTB AKAP5 ZBTB25 ZBTB1 HSPA2 CABS1 MAD2L2 FBXO2 FBXO6
FBXO44 UBIAD1 PPP1R36 DISP3 OR4E2 CELA2B LINC01095 CSN2 CSN1S1 MTHFD1 FITM1 DCAF11 EMC9 PSME2 PSME1 LSM6 HTN1 HTN3 CSN1S2BP PRR27 STATH PCK2 NFKBIA MCUB RDH12
NUDT6 KLHL8 HSD17B13 FGF2 COL25A1 ABHD4 C1QA EPHA8 MIR4684 DHRS4-AS1 ZBTB40 PCDH10 SERTAD4BP NAA11 GK2 TMEM51-AS1 MAD2L1 RCOR1 TC2N CDS1 ARHGAP5 CATSPERB NRDE2 CARMIL3 NUDT14
CLBA1 JAG2 OPRPN AMN WNT4 SYF2 RHOJ LDLRAD2 NKX2-8 NKX2-1 SNORD113-1 MEG8 SNORD113-2 RSRP1 SNORD114-1 SNORD114-6 SNORD114-5 SNORD114-4 MIR337 MIR136 MIR665 MIR493 MIR2392 DLK1 MIR433
MIR432 MIR431 SNORD113-9 SNORD113-4 SNORD113-5 SNORD113-6 SNORD113-7 RTL1 MIR127 SNORD114-3 SNORD114-2 SFTA3 IL21 CETN4P BBS12 LOC646471 MTFR1L SELENON PAQR7 AUNIP GSKIP ATG2B IL2 EGF BRMS1L
FHAD1 DUX4L7 SLC25A47 BAG1 SPINK4 EPGN PF4V1 COX18 EML1 RTN1 GRSF1 SPRY1 ALPK1 FOXN3-AS2 SCOC-AS1 SCOC MAX TBC1D9 UBE2D3 AQP7 NFX1 CLIC4 BBS7 TCEA3 LINC01091
CIROZ CXCL2 CHMP5 NOP9 LOC100506801 KLHDC7A PLA2G5 IFFO2 AREG RNASE2CP TMEM63C POU4F2 FRMD6 SLC25A29 MIR345 LDLRAP1 BRF1 SULT1E1 OTUD4 PARP2 DNAJB14 H2AZ1 LOC256880 DAPP1 DDIT4L
LAMTOR3 GYPB MIR4708 FUT8-AS1 DRAXIN LINC00616 SLC7A11-AS1 CSN1S2AP PAPOLA AK7 RNF31 CHMP4A NEDD8 NEDD8-MDP1 REC8 TM9SF1 IPO4 GMPR2 TSSK4 MDP1 TINF2 IRF9 MIR5705 ANG RNASE4
ACTN1 TRNP1 TENT5B MIR4632 RNU6-48P CFAP107 HHIPL1 DHRS3 AADACL4 RNASE13 SNCA-AS1 TCL6 TCL1B TCL1A MMRN1 TNIP3 DNAJA1 SOWAHB SYNE3 GPHB5 NPPA NPPA-AS1 NPPB KIAA2013 RAP1GAP
GLRX5 SCARNA13 SNHG10 ADH7 MTTP MIR4451 C1QC TRMT10A C4orf17 MIR4253 LINC00339 MIR3917 USP53 STMN1 PRAMEF17 CDC42 MIR3684 PRDM5 EIF4E PDE5A FAM177A1 METAP1 OTX2-AS1 ZFYVE26 DGLUCY
SNORA11B PAQR3 BMP2K PPP4R3A MIR3115 DOCK8 RPL34-DT KDM1A BEGAIN NDUFB1 CPSF2 ATXN3 EML5 NOCT DIO2-AS1 SYT14P1 MIR379 SNORD114-31 SNORD114-30 MIR411 MIR380 SNORD114-27 SNORD114-28 SNORD114-29 MIR299
SMU1 GSTCD SLC30A2 TRIM63 SNORD114-14 SNORD114-8 SNORD114-9 SNORD114-7 SNORD114-19 SNORD114-18 SNORD114-13 SNORD114-12 SNORD114-11 SNORD114-10 SNORD114-17 SNORD114-16 SNORD114-15 PDIK1L PAX9 FAM110D SLC4A4 ZNF593 MIR770 DKK2 MEG3
CNKSR1 CATSPER4 SH3BGRL3 CEP85 LINC00642 CDKL2 CXCL9 CXCL10 PPEF2 SDAD1 NAAA BLTP1 CXCL11 ALPL EIF4G3 HTRA1 WARS1 EVL DEGS2 AFM PRORP DICER1 MIR3173 SLC25A21-AS1 GOLGA5
RABGGTA TGM1 DHRS1 RALGAPA1 TMCO4 BTC EREG FREM3 LAPTM5 PPP3CA NCMAP ACTL8 PADI2 CXXC4 ODAPH RCHY1 THAP6 ANAPC10 YY1 ART3 RCC2 PADI3 EXTL1 PRAMEF19 LOC391003
OR2T10 STBD1 NUP54 CCDC196 MTHFR SCARB2 AGTRAP PLEKHG3 CELA2A AQP3 SMAD1 SLC7A11 PRAMEF20 OR2T11 ADH1B KDF1 MRPL1 PRAMEF12 AADACL3 CAPZB CLCN6 CCNG2 MIIP WDFY3 MIR1185-2
MIR376A2 MIR376A1 MIR1193 MIR376C MIR376B MIR494 MIR889 MIR539 MIR495 MIR300 MIR381 MIR654 MIR543 MIR1185-1 MIR487B MIR1197 MIR323A MIR758 MIR329-2 MIR329-1 PAFAH2 SETD7 TNFRSF1B ADH1A PCNAP1
ADH5 ADH4 MACO1 SYT16 OR4L1 SNAPC1 PRDM8 TMEM51 ANXA3 LINC00523 B4GALT1 TRIP11 PGRMC2 SUGT1P1 ANKRD18B SNORD114-20 LOC550113 SNORD114-22 SNORD114-23 SNORD114-21 SNORD114-26 SNORD114-24 SNORD114-25 CLEC14A SSTR1
TBCK CD52 CDC42BPB UBXN11 ESR2 LOC100506746 COX8C C4orf36 LYSET MOAP1 GON7 ANXA2P2 UBR7 ADAD1 PTENP1 PRSS3 SLC10A6 CHGA USO1 BANK1 ITPK1-AS1 NCBP2 RASSF6 SPTB KCNK13
PARM1 ARHGEF10L GARIN2 MAN1C1 TTC29 MOB1B TMEM229B EPHA5 LARP1B LINC01550 NDST4 FOXN3-AS1 MIR4450 MIR1976 RPS6KA1 TNFRSF8 SLC35F4 ENOPH1 HNRNPDL TMEM150C SYNE2 HMGN2 COQ2 HPSE LINC00575
BMP3 SFN NUDC CNOT6L RASGEF1B IFI27L2 CCNI SEPTIN11 BAZ1A RAB33B MIR409 MIR485 MIR154 MIR134 MIR410 MIR668 MIR369 MIR541 MIR412 MIR496 MIR382 MIR323B MIR656 MIR655 MIR487A
MIR377 ADH6 SETD3 LINC00989 PIGV ZDHHC18 PCAT4 CELA3B AMTN FGF5 LRFN5 CSN3 MIR4503 WDR25 PDPN MDS2 USP48 NPFFR2 TET2 CRYBG2 NOL6 ARHGEF38-IT1 DAAM1 BTBD7 GPR33
SNCA G3BP2 LGMN LRFN2 CYP46A1 PPP4R4 SERPINA10 G2E3 CASZ1 PALS1 PADI1 NECAP2 ADCK1 KCNK10 IFI27 IFI27L1 NBPF3 PLAC8 MFAP2 DICER1-AS1 DHDDS MIR575 TMEM50A CROCCP3 NR0B2
FAM181A FAM181A-AS1 GPATCH3 GPN2 PRKG2 NDNF MGARP NDUFC1 PLOD1 CCDC197 SYNPO2 MEG9 LOC100507053 MFN2 LINC01094 DYNC1H1 PABPC4L SERPINA4 SERPINA5 SERPINA13P SERPINA12 SERPINA9 SERPINA11 ANTXR2 UGT2A2
HELQ MRPS18C GPAT3 ABRAXAS1 PDHA2 EFCAB11 SRP54 RPS6KA5 TMPRSS11F ZNF683 LIN28A RUFY3 APTX C14orf132 DTD2 RNF150 MIR624 LOC100506071 PAX7 DDX24 OTUB2 SERPINA1 STPG2 SZRD1 SRARP
STRN3 FBLN5 FAM47E-STBD1 COPS4 SLC24A4 SEC31A FAM13A THAP9-AS1 THAP9 RNU6-34P RNU6-33P ANKRD17 CXCL13 VRK1 PLEKHH1 ARID1A FOXA1 C1QB EPHB2 SERPINA3 UGT2A1 LUZP1 MIR548AC GAB1 ELF2
SCLT1 MIR5586 SERPINA6 LINC02914 CEP128 LOC340017 MTHFD2L COCH SCFD1 ZBTB17 LINC01551 FOXG1 EDNRA TBC1D32 CPLANE2 ARHGEF19 AP4S1 HEATR5A PRMT9 EPHA2 HECTD1 SMR3A ADH1C NPY2R LINC00499
SMARCAD1 MIDEAS SHROOM3 LIN52 CCDC85C CCNK SMR3B LRRC38 GSC DHRS4 TTLL5 PRIMA1 HIF1A ATOH1 AFF1 FGG FGA PLRG1 SPEN MIR3688-1 MIR3688-2 TMEM184C FBXO42 MIR548T MAP9
TMEM215 NAF1 FAM47E SLC10A7 RAP1GDS1 SNORD73A SERPINB1 GRIA2 PRKD1 GLRB PDGFC C4orf46 ETFDH PPID SFRP2 RNF175 TLR2 TAF1L DFFA MAB21L2 BDKRB2 PRSS48 UNC79 RXFP1 PRKCH
FGB MIR4307 LRAT RBM46 MIR4799 IGSF21 TRAF3 LUZP2 TUNAR RPS3A TMEM144 WRNIP1 NUBPL LINC01600 BDKRB1 MIPOL1 RBP7 LOC100129345 LZIC NMNAT1 CTNNBIP1 CORT CENPS-CORT CENPS PGD
MIR4741 RBBP8 BMPR1B TDO2 ASIC5 GUCY1B1 DDX12P FUT8 SH3D19 PIK3CD-AS1 PIK3CD GASK1B AFG2A RAPGEF2

Set: NCIH28
disease: mesothelioma (pleura primary) (Cell Line Ontology, CLO_0008079)
